Organism: Mus musculus
Source: MSigDB 2026.2.Mm, Mammalian Phenotype Ontology

Members (55):
Agtr2 Arl3 Atf4 B9d2 Calhm2 Camk1d Cftr Col5a3 Cpa1 Ctrb1 E2f1 Egfr Epgn Fah Fblim1 Fbxl20 Fgf10 Fgfr2 Gcg Gcgr Grb10 Hlx Hnf1a Ift88 Klhl6
Lep Morc2a Ogt Onecut1 Oprm1 Pbx1 Pdpk1 Pdx1 Pkd1 Plvap Pparg Ppt2 Prox1 Prss3b Rdh10 Rfx6 Sec23b Serpinf1 Sik3 Sirt1 Slc2a2 Stk26 Strip2 Thbs1 Tk1
Tle3 Tmed6 Trim37 Uox Wdr13

Gene set: MP_ABNORMAL_PANCREAS_SIZE
anomaly in the average size of the organ that secretes pancreatic juice into the duodenum and secretes glucagon and insulin into the bloodstream
Exact source: MP:0009106
